# CCAR2 (cell cycle and apoptosis regulator 2)

Organism: Homo sapiens
Source: ChIP-Atlas target genes
Method: ChIP-seq peaks within 1 kb of the transcription start site, averaged over public experiments; at most 1,000 genes are listed

Genes ranked by mean peak score (258):
MTRNR2L8, GLO1, RGPD2, RGPD1, MTRNR2L2, MTRNR2L9, SCML1, MTRNR2L10, MTRNR2L6, KRT20, ATXN2L, RPS7, PPP1R15B, TSPOAP1, IPO4, STX16, INTS12, GSTCD, PSMF1, GBA1, TOP3B, STAT3, RBBP5, MRPL44, E2F6,
MED23, SF3B6, FAM228B, PEX3, ADAT2, KLF6, NUF2, CDK5RAP1, PRAME, CPPED1, SMARCD2, METTL9, AARS2, PLEKHM3, GTF3C3, KANSL3, DDX1, PSMD3, NSFL1C, MTF2, STOML2, HNRNPA1L2, GPR137, TNFSF14, FAM227B,
DTWD1, CAPS2, C17orf75, POLR3E, NME1-NME2, NME1, FRA10AC1, RABGGTA, DCP1A, DMAP1, TMEM242, SF3A3, NR1H2, KDSR, EXOC2, INO80C, WDR36, COX16, BMS1, KPNB1, TAB1, RPL27, IFT38, DRG2, CDC7,
EIF3F, SNRPB2, GTF2H2C, GTF2H2, SLX9, NFAT5, ITGB3BP, EFCAB7, DSTYK, ADPRHL1, CYP4F11, ALG10B, NPAS4, GNAL, PAXBP1, KDM3A, DPY19L4, MRPS31, IFT56, SEC13, DDX18, MFF, SNRPB, NDUFB3, HYCC2,
NDUFS7, ERRFI1, UQCC6, TACO1, DUS1L, TOX4, RAB2B, PAFAH2, AP3S2, CLTC, MRPS14, TMEM222, SPOP, NDUFAF5, ESF1, TBPL1, CCAR2, TDRD7, DCAF10, MOB4, NSA2, GFM2, RPL38, COMMD2, ZCCHC4,
CDK12, MITD1, KIF3B, TEFM, MRPL40, HIRA, AAR2, SRFBP1, ABCC6, USP30, SMAD5, CCDC88A, ANKRD40, SLC25A21, DRAP1, C11orf68, ZNF76, TMEM230, NUP54, TRIP4, HUS1, SLC24A1, MKRN3, INTS14, ZMPSTE24,
USP15, SSBP1, SLC45A4, MAN2C1, BBS1, UBE2F, SUPT7L, SLC4A1AP, TSSC4, GTF2H2C_2, SCAND1, ZNF609, VTA1, SPAST, PCBP2, NMBR, EXD2, AURKAIP1, ZNF350, RMND1, DCPH1, ZKSCAN2, THAP10, SLC33A1, RTEL1,
MNAT1, LRRC49, STX18, RAD54L2, MRPS23, TMA16, COASY, C18orf21, GTF2H4, ZBTB45, TTC5, TRMT2A, RPL37, RANBP1, GALK2, COPS7B, COPS2, BCL2L2-PABPN1, BCL2L2, ZBTB40, TRPC4AP, SUGCT, MPLKIP, MBIP, CHD8,
WDR11, TRAPPC6B, RAB5IF, TTC4, PHIP, POFUT3, SLC39A3, PCNP, MDP1, INTS5, ZNF827, VPS25, HEXIM2, SMG8, RBL1, NDUFC2-KCTD14, NDUFC2, SMG7, ZSCAN12, POLR2J3, MTIF2, UBOX5, SLC44A1, FASTKD5, ZNF165,
TIGD1, NDUFS3, LNPEP, KBTBD4, EIF4E2, CASZ1, USPL1, HMGB1, CCDC59, ZNF335, TMEM41A, TCHP, POLG, TFPT, PRPF31, KCTD18, SNAP47, JMJD4, UBFD1, EARS2, CDIPT, U2SURP, ATP5MC3, TBC1D19, ALG10,
YARS1, UTP3, S100PBP, MRPS33, SDAD1, WDR43, AR, PCK2
